HNRNPF (Homo sapiens): relations recorded in MSigDB transcription factor motif sets

HNRNPF has its expression controlled by MAZ; MYB; MYC; NF1; PAX4; RFX1; SP1.